Organism: Homo sapiens
Source: Probes & Drugs

Targets (6):
- TBXA2R (thromboxane A2 receptor): agonist; biochemical pActivity 4.7
- PTGER3 (prostaglandin E receptor 3): agonist; biochemical pActivity 5.78
- PTGER4 (prostaglandin E receptor 4): agonist; biochemical pActivity 4.7
- PTGDR (prostaglandin D2 receptor): agonist; biochemical pActivity 4.9
- PTGIR (prostaglandin I2 receptor): agonist; biochemical pActivity 4.3
- PTGER2 (prostaglandin E receptor 2): agonist; biochemical pActivity 6.45

Compound: butaprost (free acid form)
